Organism: Homo sapiens
Source: Enrichr library Pfam InterPro Domains
Set type: genes whose proteins contain a domain or belong to a family
Resource: ftp://ftp.ebi.ac.uk/pub/databases/interpro/

Genes (29):
CABLES2, CCNA1, CCNA2, CCNB1, CCNB2, CCNB3, CCNC, CCND1, CCND2, CCND3, CCNE1, CCNE2, CCNF, CCNG1, CCNG2, CCNH, CCNI, CCNI2, CCNJ, CCNJL, CCNK, CCNL1, CCNO, CCNP, CCNT1,
CCNT2, CCNY, CCNYL1, IPR006671

Gene list: Cyclin N
